Organism: Mus musculus
Source: RegNetwork

Targets (12):
- Cdkn1b (cyclin dependent kinase inhibitor 1B)
- Cops4 (COP9 signalosome subunit 4)
- Cops6 (COP9 signalosome subunit 6)
- Cops7b (COP9 signalosome subunit 7B)
- Cops8 (COP9 signalosome subunit 8)
- Gps1 (G protein pathway suppressor 1)
- Id1 (inhibitor of DNA binding 1, HLH protein)
- Id3 (inhibitor of DNA binding 3)
- Jun (Jun proto-oncogene, AP-1 transcription factor subunit)
- Uchl1 (ubiquitin carboxy-terminal hydrolase L1)
- Vcp (valosin containing protein)
- Xpo1 (exportin 1)

Regulator: Cops5 (COP9 signalosome subunit 5)
